# PIP(16:1(9Z)/16:1(9Z))

Organism: Homo sapiens
Source: Harmonizome dataset HMDB Metabolites of Enzymes
Set type: metabolite
Association: protein-metabolite associations by manual literature curation
Measurement: association by literature curation

Genes (80):
ACAP1 ASAP1 ATP10A ATP10B ATP10D ATP11A ATP11B ATP11C ATP8A1 ATP8A2 ATP8B1 ATP8B2 ATP8B3 ATP8B4 ATP9A CAVIN2 INPP5D INPPL1 PIGA PIGB PIGC PIGF PIGG PIGH PIGL
PIGM PIGN PIGO PIGQ PIGS PIGT PIGU PIGV PIGW PIGX PIGY PIGZ PIK3C3 PIK3CA PIK3CB PIK3CD PIK3CG PIP4P1 PIP4P2 PISD PITPNA PITPNB PITPNC1 PITPNM1 PITPNM2
PITPNM3 PLA1A PLCB1 PLCB2 PLCB3 PLCB4 PLCD1 PLCD3 PLCD4 PLCE1 PLCG1 PLCG2 PLCH1 PLCH2 PLCXD1 PLCXD2 PLCXD3 PLCZ1 PLEKHA8 PLSCR1 PLSCR2 PLSCR3 PLSCR4 PLSCR5 PLTP
PREX1 PTDSS1 PTDSS2 PTEN TPTE2

Link: http://www.hmdb.ca/metabolites/HMDB09939
